# ZNF865 (zinc finger protein 865)

Organism: Homo sapiens
Source: ChEA3 tissue library, osteoblast
Content: genes co-expressed with the factor in samples of this tissue

Co-expressed genes (300):
FBRSL1, MYPOP, BICRA, HDAC7, CBARP, TMEM259, ZNF579, MTA1, DRD4, RNASEK-C17orf49, AKAP17A, SCARF2, PBX2, ZDHHC8, SSBP4, PRICKLE4, PRR12, CLASRP, MAN2B1, JUND, TRIP10, GPSM1, NR2F6, RPL36A-HNRNPH2, PIP5K1C,
FHIP2B, AC234582.2, RNF44, PLD3, SDF4, SLC75A1, ATN1, REXO1, SIN3B, AGAP3, NADK, LRFN4, DMWD, PARP4P2, CDC42EP5, CEL, BRD4, SNRNP70, SIX5, CSNK1D, WASH7P, EML3, IQCJ-SCHIP1, MAU2, ENTREP3,
KMT2B, ZNRF2P1, IER5, CHKB-CPT1B, TEN1-CDK3, AGRN, CTC-260F20.3, KLHL17, TSC22D4, ZFPM1, LEMD2, FBRS, SORBS3, TBKBP1, AC234582.1, FAM229A, TNFRSF1A, RHOT2, RANBP10, SH3BP2, AHDC1, SLC22A17, FBLN5, CRTC1, RAB11B,
TAF1C, HSPB1, RUSF1, KIFC2, RP4-583P15.15, ANAPC2, HOXC12, HOXD10, LRRC24, AEBP1, ZBTB7A, PNMA8B, SH2B1, ADGRA2, AP000347.4, SOX12, PRR14, FBXL12, IRF2BPL, SLC12A9, PLEKHH3, RTL8C, MGRN1, TNRC18, GGA3,
RAB11FIP3, C1QTNF12, MIDN, TGFBR3L, ATP13A1, DUSP8P5, CTF1, AC004985.12, PLA2G4B, CCDC71L, SCAF1, TRIM8, EEF1A1P12, RP11-691N7.6, TRNP1, SHC1, ZNF703, GRAMD1A, SETD1A, SAFB2, SETD1B, CSNK1G2, RBCK1, DEF6, VPS9D1,
ZNF444, TMEM198, NCOR2, DLG4, TYK2, ARSA, ZFTRAF1, BTBD2, SPPL2B, ZFAND3, MINK1, MTSS2, ZNF319, MROH6, HOXD11, GPR153, MST1P2, SAP25, CCDC102A, IFITM2, NPDC1, ABHD17A, RP11-162P23.2, SPEG, NAPRT,
HDAC10, FIZ1, FRS3, NUMBL, ANKRD13D, INPPL1, USP20, POLRMTP1, ATXN2L, MLXIP, WDR6, TJAP1, TEPSIN, CD81, CACTIN, ZC3H7B, LRCH4, ATG4B, TTYH3, RP11-1035H13.3, ZCCHC3, RP11-329A14.1, SLC39A13, CPT1B, SERPINH1P1,
INO80E, PIK3R2, PPP1R3F, INTS15, NKX6-2, ZNF775, PER1, TMEM240, FGD1, EEF1A1P4, PNPLA2, LDB1, CPSF1, SIRT3, PRR5, CTD-2021A8.2, ZNF362, RFX1, UBALD1, TFE3, MIR1915HG, RP13-88F20.1, SYNGAP1, COL27A1, SBNO2,
LPAR2, GRIN2D, CTD-2086L14.1, BCRP1, SLC26A6, USF2, PRELID3A, ZNF696, SYDE1, SALL1, ZNF497, MKNK2, CST3, CDK10, CTU1, ZNF316, GSTT2, RP4-669L17.8, EVA1B, COL7A1, PPP1R12C, TRABD, DUS1L, ADAMTS7P1, YJU2B,
LZTS2, CDC20P1, SGSM3, LRRC14, CSPG4P5, HIF3A, ZFP36L2, DMPK, MBD6, SOCS1, CNN2P1, STARD3, PCGF2, ATXN7L2, ARHGEF1, CTD-2021A8.3, SCRIB, FZD2, RP4-725G10.3, ITPKC, CTC-360G5.8, FASTK, SLC2A4RG, CAPN15, EIF3CL,
PCOLCE, RP11-101E3.5, ARRDC1, MARVELD1, TLNRD1, CEBPB, SSPOP, INAFM1, GLI4, PILRA, SLC7A6OS, NISCH, THRA, TMEM161A, ATF6B, NAXD, ZNF276, ZGLP1, WASH6P, PCSK4, EEF1A1P10, DENND10P1, D2HGDH, MLLT1, PRICKLE3,
TMEM94, GRIN3B, LRRC75B, OBSL1, ACAP3, KB-1683C8.1, MADCAM1, NSMF, HIC1, TRIP6, MEIS3, ZC3H4, NLGN2, PGAP3, GPX1P2, ARMC12, OS9, ISL1, ZSWIM4, AC004951.5, CNOT12, RPL3P2, SPRY1, CNOT3, TRIM56
